Organism: Homo sapiens
Source: Enrichr library ENCODE Histone Modifications 2015
Set type: genes marked by a histone modification in a cell type, from ChIP-seq
Resource: http://genome.ucsc.edu/ENCODE/downloads.html

Genes (1591):
MRPS6 LOC100286938 OAF CAPRIN1 SECTM1 EIF2AK1 PJVK CASD1 KLF9 CTNNB1 MIR3936HG TNRC18 KPNA2 TOE1 GOLIM4 MARVELD1 COG1 ASPHD1 PDE1B ENY2 TMEM98 IDI1 DIRAS2 VWA1 MZT2B
SP100 ADAP2 SEPTIN2 RFXAP CEP44 TSNAXIP1 MIR9-2 LIMS1 RABL2B BMERB1 MBLAC1 ATP12A CD55 IVD ZBTB44 TOPORS PLEKHA2 NRP1 ENDOV PPP1R9A LCORL DRAM1 DHRS4 SEPTIN10 CNIH4
PCNT CACNB3 FAABTP MAP2K7 SLC25A36 LOC284080 LOC729234 ZNF815P PRR15 APOLD1 PDE3A RAD23B MIGA2 IRF2BP2 ASAH2B EN2 SPR MRPL13 MIR933 BTN3A3 ARL6IP4 TMEM126A N4BP2 BCL2L12 RXFP3
TWIST1 ITSN2 CAPZA1 ANKEF1 REXO1 DACH1 SPAST TMEM86A GARIN5A TTC31 MIR1204 LOC100133315 CCAR1 OGFR LOC100131089 DPY19L1 BCAP29 SETD9 ZNF521 IGFBPL1 TBC1D9B BTAF1 STAMBPL1 STC2 PSMA6
RANBP9 ITPKA THAP11 STAG1 USP3 PPP4R3A HOPX CNNM2 LOC440434 ZNF740 USH1G ZNF419 IFIT1 ABHD6 NPY1R EME1 TEX22 SP3 FAM117B MTARC2 TFAP2C SRXN1 CT62 COX7B2 SNORD50A
ORC6 THAP4 ALOXE3 TAPBPL ZNF429 ZNF467 RIOX2 CLDN1 PDE7A OCLN LOC100288069 DYRK2 LRRC42 CENPN DHFR2 ZRSR2 DAP3 LOC100271836 RINL UGT8 ZNHIT1 STAG3L4 SCYL2 ZNF790 RNF10
MRPL45 BRPF1 SVIL SMYD2 CMPK2 EIF2B5 TRIM47 STXBP1 BIVM PRDM1 SNHG8 RNF103-CHMP3 GUSBP5 LOC220729 SS18L1 COPS8 MT3 ARHGEF26 CCDC185 NME1-NME2 UVSSA NOPCHAP1 NALF2 RALY HSD17B7P2
PKN3 SLC16A13 ZNF417 CACNA1D H1-4 HIP1R LOC100134713 GTF2H2C_2 LOC338651 DORIP1 HMGXB4 RHBG FAM219B TMEM63A SPATA17 COL12A1 ZNF446 TMEM61 SNRPC H2BP1 CIART MGME1 GEMIN2 RPL32P3 LOC285074
SNAI1 CCDC59 ZNF700 ZNF706 SNAP91 ERI2 COPA IRX3 WBP1 ZNF181 TNFAIP3 SGF29 PRKCA SPIN2B EFNB3 RNF138P1 FAM91A1 PLEKHA8 MOB4 FAM111B KLHDC8B RNF169 MPV17L CPT1A VAPA
TMEM131 LGR4 MCM3AP-AS1 RALGAPA1 CAHM FAM86DP KCNA4 KCNAB2 SNORD88C MPHOSPH8 YEATS4 RPL23AP82 NOCT TICAM1 SEMA3C SRPX LOC729678 ZNF224 PLSCR1 FAM86C1P ITPA IDNK SLC6A6 CCT6A3P DNMT3B
GPT2 ZNF253 ARL6 NDUFAF2 HSP90AB1 SCPEP1 DOK7 IFIT5 NAXE IFIT3 SMIM13 SEC61G TLCD4-RWDD3 DARS2 MIR423 PPIA TUBB4B OAZ3 MIR3124 ATAD2 ZNF565 MTBP LOC284661 BANK1 RAET1K
TCF7L2 NDUFAF7 ZNF548 SYF2 POGLUT2 TRAF3 GUF1 MAP3K6 ANXA11 MET TRPA1 TRMO PIGB KATNBL1 RRP1 MAP3K21 H2BC13 ADCK2 P2RY2 RPS27 ANKZF1 RPL23AP53 AGBL5 TMTC2 MIR4449
ARHGEF18 LRP3 ST7L H3C10 CNOT10 VGLL3 PEG3 PELP1 FCF1 SMARCA2 TAF8 ACTA2 ZNF620 KAT6A LOC100132356 ZNF813 PPM1E TOR1B CAPN1 FOXD2-AS1 EFCAB13 PITPNC1 MGRN1 CC2D2B SOWAHB
ZFAND3 LOC100294362 ARHGEF2 DCAF15 RPAP2 PROCR ANKRD20A5P ZNF286B ZNF133 GGH AHSA1 MROH8 LOC100286793 GLT8D1 HSD11B1L SLC71A1 MAP1S SLF2 FOSL1 ZNF658 PCDHGB5 TTC23L POLE4 SCAND2P MAP7
IKBIP SYNPO2 MKRN1 DENND2B PSME1 POM121C ELAVL2 H2BC15 GPN1 PMVK UQCRFS1 COL4A3 NEK4 CENPT ZMYM4 PTPN21 NDUFV2 MRI1 PROS1 WDR12 TPP2 MIR4664 CNOT7 TOR1AIP1 UFL1
GCOM1 FAHD2B INPP4A PHTF1 ZDHHC14 FARS2 SNORD55 GGA1 EXO1 WHAMM NFE2L3 LINC00240 LOC728752 TEDC1 LRRC57 AREL1 C1QTNF2 TRIM28 PAPSS2 PDE4DIP ISOC1 EIF2S2 PYGO1 WDR13 RUNDC3B
DR1 PGBD1 ZNF702P GPAT3 C2orf15 NUDT19 CDC14B FMO4 GLIDR PPIL6 LOC100133091 TAFA2 TCEA1 SLC9A2 PMS2P1 PREX2 CHST3 LOC642236 CCDC186 SFT2D3 RAB33A TIGD6 LOC642846 NPHP4 RPLP1
ATP5F1D FHIP1A DCLK2 APLP2 LOC100132352 ZNF140 SMTN FASTKD2 FRS2 RPRM HSPBAP1 LRCH3 HES2 MTHFS SUMO1 HMGA2 TMEM39B ISY1-RAB43 TRAPPC13 LOC100131193 ALDH16A1 RPP38-DT APEX2 CHORDC1 CENPBD1P
DENND10 RHOB SFT2D1 ZXDB MIR1184-1 WDR38 RUSC2 ULK1 SPATA2 KREMEN2 LIF MIR4523 GOLPH3 NOTCH2NLA ALDOC IFITM2 RADX PCDHGA3 FTSJ3 EOGT METTL23 VAMP4 ENDOG LOC100289495 SNORA14B
KLK2 ATL2 CD24 CAPN13 GRB7 C6orf89 MIR638 LOC100133957 WASH2P HOXC13 SLC50A1 H2AC20 GTF2F2 H2BC26 MAP3K14 SPG7 PTGFRN EIF4G3 TNK1 LOC100130950 PDX1 RAB6D RPL15 YEATS2 MAST2
EPS15 TRNP1 ARHGEF40 FIZ1 CAPS2 TTLL6 WDR70 PRKACB LRRC37A3 MRPL27 RNF185 UBAC2 MRPL33 PSMB2 FLJ35024 RPS12 B9D2 HIPK3 MDGA1 LAPTM4B RHOBTB3 PCDHA2 CDC25A STEAP4 DDX12P
FKBP1B C1R RPN2 CACNB4 DHRS4L1 PNPLA4 RAB23 TTC4 TRPC3 MTMR9 NHLRC2 BRF1 TOB2 RPS10-NUDT3 GTF2IRD1 TEFM STK32A DRC8 TBCD SNAP25 CA11 TP53INP2 JADE2 COX15 ZNF568
VASP MBNL1-AS1 SLC4A1AP LRRC73 TCHP AVL9 BICD1 PLOD3 MALAT1 TOM1L2 BAK1 C8orf48 LOC100134368 TTLL3 NBEA LOC100128640 FAM174A YJU2 IQGAP2 GALNT4 ARMC6 ZFTRAF1 CCZ1 PROSER2 LOC439994
SLC25A14 TMEM253 FRAT1 KLHDC3 GPX1 FBXO8 LNP1 LMNTD1 COX20 RCN1 LTBP3 SNX22 MIR330 PAIP1 SHISA3 KLF3 RNPS1 SLC71A3P PLLP KBTBD3 AP5S1 RTN4 GTF2H2C SLC35A5 CYB5D2
H1-10-AS1 ARSJ E2F3 LOC100505666 TMEM69 NSUN3 ZCCHC7 RIOK3 KRABD4 VDAC1 CEMIP UQCC3 ATG16L2 SELENOO IRAK2 GGTA1P SQOR SETD1A SPCS3 VLDLR PHYKPL RNF5P1 CARD10 MKRN3 MLF2
LOC283143 CATSPER2P1 LOC100128811 ALG9 SNORA71E AJUBA CARD8-AS1 MIR3656 DGKH XRN2 JARID2 HMGN4 PRELID1 AKTIP ATXN10 INCA1 KIFC2 CRY2 ATXN7 KCNJ11 RPS10 MARCKS SELL BOC ZKSCAN3
PGS1 CRABP2 GPATCH4 RNF130 ZNF688 SRP14 ZC3H11A TARBP1 DGKG GULP1 FBXO15 EPC2 BCHE ANAPC16 LOC100131320 ANKRD34A SLC1A3 NUP153 ANKRD18A SLC2A1 SEC23B ZFHX4 RAB13 DDX10 VDAC2
GEM PAXBP1-AS1 HSD17B4 YY1AP1 POLR2J3 ZNF570 MDH1B HNRNPR SIM2 MIR3928 ZNF107 SNORD38A FAM86B1 CACNA2D2 GOSR1 REXO4 SNORD26 FUT2BP MIR17HG PLXDC2 RNF216 CLPTM1 STX7 ZBTB34 RYBP
SNORD54 INSR PHF8 SFXN1 F3 TMEM11 SH3RF2 TRIM41 PPP3R1 SLITRK3 KDM8 NFE2L2 FRMD5 AR KANSL3 KRT18 LIN52 DHX57 MICOS13 VPS4A LAPTM4A PNRC2 ZNF850 ARHGAP11A ACVR1C
TM9SF1 EIF1AX WDFY3 HTT PSMA4 DENND1B ZMYND10 MCFD2 ZNF430 PRTG MMP15 LZIC CBLL1 TMEM25 MIR1469 NME1 HBQ1 MIR4469 CIC PDCD5 POLR2J2 C4orf36 TCF12 NUDT4 JTB
PLPP4 RPL23AP7 RPF1 CIDECP1 LOC100131564 ORAI1 PTRHD1 AMDHD2 NGRN RNPEP LOC100129518 CATSPERQ FXR1 SAFB TIAL1 EXOC2 PTPN9 SLK DNAH12 FRG1BP ATF6 C1GALT1 IRX5 ZNF41 ING3
AMIGO3 MINPP1 KLF2 CENPL HFM1 WFS1 EFNA4 DEF8 PDHB CDK2AP2 FAM47E-STBD1 FUZ IFIT2 DOC2A OAT TSHZ3 TMOD3 CXXC1 EYA2 NDN ZNF286A SIX6 TTLL7 ST13 CRTC1
SNRK F2R CORO7-PAM16 PART1 PBX4 SLC22A4 CEP250 CA13 COX6A1 HCFC2 ZFAND1 PCDHB18P AP5B1 FCHO1 PI4K2B PDGFB GUCY1A1 CACNA1C CDK11B LCOR SMC2 MAPKAPK5-AS1 MFN1 CCDC85A ACTL10
CDCA2 RHEB LOC284408 BNIP3L CES3 ZNF84 PDIA3 CFAP77 DHX9 FAM89B ZMYND11 LOC387647 SEC22C TM9SF4 CLSTN3 ZNF547 RASSF5 PGAM1 BPHL WASHC2EP COX7C CYFIP2 ZNF628 PGBD2 LRRC49
RABL2A COG7 OTULINL APOM CFAP210 LOC400027 FAM168B RBM27 ZNF717 AZGP1P1 H2BC14 ZC3H18 SPATA7 MGAT1 TYW1B DUS4L DCLRE1A CDC42 RBM24 NEURL3 RAB6C FTL PLCL1 FAHD2A FOCAD
DCTN6 LOC100288846 ID1 ZNF784 EIF3F CLTB HAX1 RSRC1 EXOSC3 SH3BGRL2 VPS45 PRXL2A CRCP PHAX IGBP1 EED ANKRD24 TLR3 HSCB SLC5A6 VPS37A GLUD1 TRAPPC9 PRPF40B CCDC97
TMEM170B PIP5KL1 PUDP UBIAD1 FCSK SNORD61 NR2C2 WDR83OS PCDHGA7 KNL1 DGCR2 LOC728613 TYW1 MIRLET7I CEP57 TAF9 NDUFS7 CHSY1 TTC32 NKD2 ZMYND12 LMF1 DUS2 SUDS3 HEATR6
ATRAID SP110 ZNF543 SAMD11 EFCAB12 H2AC14 ST6GAL1 ACSL1 FLJ34208 H1-10 ZNF726 PEX13 LOC643037 TOMM40 MSANTD2 CCDC28B OTULIN ACBD6 PCDHB11 C16orf46 HEXA G6PD CCDC170 PCED1A LACC1
MIR4442 CDYL2 ZNF280B DPCD LOC100507589 LOC439949 RBP4 MIR1184-3 ERCC8 FAM13C PPM1B SDCBP MRPL57 ZNF317 RMC1 ZNF721 LOC100499484 TBC1D14 EDN1 ZHX2 POLR2M ZNF391 PRMT2IP PHF14 PDE6D
HMG20A UHRF1 ZNF75A PEF1 RNF19B VCL TRAPPC2B GBE1 GPR3 CNPY2 MIR3197 CBY1 ZNF697 WDR54 CFAP68 PDCD6 CBX3 NT5C3A UBE2A CATIP BID FAM111A MED25 COL26A1 AHCYL2
RNH1 HSD17B11 CCSAP LRTOMT INO80D FAM174B HOXC12 SLC16A2 DOCK3 SLC35G1 PIN4 FBXL12 NFATC2 VPS13B CCDC110 LOC100130451 HDAC9 PCDHB4 ZNF556 MAP3K9 PLEKHO1 CFAP251 DNAJC14 DEXI PPM1L
MLLT10 NUFIP1 TMEM232 KLC2 LOC100505715 ZSCAN22 LCLAT1 NAGPA ELMO3 LOC339290 SHFL MOGS LOC641298 CCDC126 GORASP2 USP11 NUDT4B LOC344967 SOWAHA PCSK6 NAV1 PSME3 VPS51 PTMA ZNF846
ZNF33B IL6R PARD3B FIBCD1 ZNF141 PHOSPHO2 FOXN2 PSMC5 GARS1 ZNF575 TIGD7 AP3B2 BIN1 RASA1 VPS25 TMED8 VDAC3 SPINK2 STXBP6 MAP4 MLEC MIR3661 ZMAT3 LOC100130581 IDE
SIMC1 CCNT1 STK33 RAB12 BMPR1A CPD SOX2 FAM53C FSIP1 CDK11A RCC2 LOC284385 DMXL1 TLCD2 LINC00115 TGOLN2 HAUS2 DTNA GNMT IFT80 GAN LINC00475 CERS2 POC1B-GALNT4 RDH10
KDM5B ALDH1A3 UHRF2 GPX8 GTPBP10 COIL GYG2 JAK2 EXOSC4 EPCAM RSAD2 TMEM70 TOP1 EFNB2 PLSCR3 PALS2 ARMC9 SMG7-AS1 SNORD18A IRF1 NFKBIA ZNF354C BBX NDFIP1 EFCAB10
DLAT DNAJC9 LOC100859930 ZSCAN25 KLF3-AS1 RAB40C HTR5A ZNRF2P1 CDK12 RCAN1 RAMAC FEM1B HERC5 GPR158 SRRT MYT1 SLC12A2-DT CHD7 UBE2E2 SEPTIN7P9 FKBP5 LOC100507217 TUBA4B HSPA9 CORO7
ATG4D ERCC6L2 SANBR MOB3C SEC14L2 SPMIP4 LINC01194 CEP162 UBLCP1 FRAT2 CTDP1 LINC01138 ING1 DTX3L ZHX1-C8orf76 SOWAHD TMEM230 LOC100129387 LOC100505854 MYNN LOC100506810 DNAJC5B MANEAL MAP1B SMG8
CD2AP LOC100505678 SENP7 PIGG SLC44A2 ZNF345 MFGE8 NUDT5 HDAC2 TASOR2 SUMO2 PATJ SUCLG1 GATAD1 EOMES IL12A UBE3B RPTOR ZNF566 DLG4 UNK ZNF718 VSNL1 LOC100507462 MIR1184-2
NAPRT LOC144481 MED27 SEMA5B ARIH2OS RNU6ATAC PBLD NKAPD1 DENND10P1 ST7-OT4 NUCB2 PRORP TWF1 LOC646851 ZNF587 ELP5 MTMR2 SPATA6L ZCCHC3 ZNF829 COQ7 FAHD1 PCDHGB2 NT5C1A NDUFA9
VPS37C JAZF1 PLPPR1 LETM2 TLK2 MADD CELSR2 PPIH SOD1 WDR37 PIGY PCDHGA6 LANCL2 PHLPP1 TCP11L1 FAM32A CCDC142 PRPS2 NIM1K KLHL23 ADRA2A MASTL IFT70B JOSD1 ZNF443
NPHP3-AS1 MATN3 BOK ABCB8 TYW5 LOC100288974 OTUD1 DCPS RUSC1-AS1 ARHGEF12 LOC729178 CCDC160 MB21D2 MIR4767 GLOD5 RCOR1 THAP1 CORO1B SLIRP LRRC45 ADORA2B SH2B1 YPEL2 NEDD4 ATF4
GTPBP8 EIF4EBP1 RITA1 CCDC184 SNX21 HAP1 COQ6 P3H4 EIF6 NSUN4 ZDHHC21 CRYZ NEK8 TAFAZZIN ADH1C AMD1 GLMN BZW2 SNRPA SYT17 CCDC102A CLASP2 CYB5R2 PTDSS1 CRAMP1
SPAG4 PBX1 WNT7B TSPEAR-AS1 NFKB2 TRMU GADL1 ACTL6A MPZL1 ITGA8 PRNP APBB1 DCAF6 H2BC12 ZBTB10 TIMM8A BCL7A LOC100302650 GINS3 CARF ROGDI SUZ12P1 TCF25 METTL2A PIGV
ALKBH1 KCTD10 ZNF428 SNAPC2 MYZAP HS3ST3B1 LOC150776 DDHD1 ZNF844 TTC19 RCC1L ETNK2 DDX11 SHTN1 SLC25A21 COL4A4 ARL6IP6 ZNF765 CYB561D2 PELO LOC645513 CHCHD1 LOC387723 EIF1 SCO2
NME5 GMNC CASP8AP2 SEMA3G RAET1G MRPL54 PLEKHB2 TMEM179B ZNF92 TEKT4P2 PLEKHA3 TBC1D1 SRRM2 ARPC5L ENSA FAIM MATN2 JDP2 CEP57L1 MDM2 GPR137 KATNAL1 CDC20B HLCS SEMA6A
CHRDL1 PCDHGA10 SMIM7 NIPSNAP3A APMAP TLNRD1 XYLB AGFG1 MDM4 NONO TRIM3 DECR1 VAX2 FRMD3 AUTS2 POC1B ZGPAT STEAP1 ZXDA SMAD4 NCKAP5 SLC41A1 SCARNA13 EBF2 ZNF165
CXADR SLIRP-OT1 EPN2 USP16 ENOSF1 LOC100130992 ZNF581 ABT1 PPP2R3C MIA3 LOC100506660 CDK2AP1 ZNF93 DUSP19 MOB2 PLOD2 VWCE NBPF3 DBIL5P CCN3 SFI1 TMEM198B TCTN1 DDX43 BACE1
FBXO36 KIF14 GLMP FMO5 SGK3 ARHGAP42 LSM11 SPEN-AS1 ACOX1 PASK ANKFY1 GDAP1 HNRNPA1L2 ZNF335 GPR160 FAM185A TDRP SLC5A3 TRAF4 ABCG2 SNORD75 SNX25 UBE2I BAG2 PLEKHM1P1
S100A13 RO60 DYNLRB1 MGC2752 LOC389247 COX17 MESP2 LIPT1 MIR3621 GPR27 HEXIM2 LOC344595 MRPL44 NKTR MTFP1 HPS1 LOC100652791 NICN1 UMPS SNRPD3 CARMIL3 NFIA SH3BGRL3 LBH OGDH
PTPRG EPHA6 CTDNEP1 ECHS1 PRIM2 FAM66C PHLDA1 EIF3I LINC02908 ISY1 HSF1 HSPA6 LAMC1 ARHGEF11 EBLN3P SRP9 SNHG32 DIPK2A UBTF MBTD1 THG1L ZNF282 RNF38 PHOSPHO2-KLHL23 MXI1
TMEM167B GNAO1 SUGP2 ARNT2 GPHN SWSAP1 IL15 CRACR2B SNORA13 ZNF200 RPS6KC1 RPL19 AXIN2 MRPL43 GABPB1-IT1 ZFP37 CTDSPL2 NT5DC1 PTGFR MATCAP1 FLT3LG TNFRSF1B ADIPOR1 SUZ12 TAF6
IRS4 NPL USP25 PRXL2C CEPT1 NEK9 ZNRF2P2 TENM4 SLC35E2B FBXO21 NIPA1 HAGH KCNMB4 KAZALD1 SMAD2 CLCC1 LOC400891 ELL3 CCNI CIMIP5 SLIT1 NCAPH2 RPS26 CCDC180 RPRD1A
PTPA TERF1 SNORD68 MIR3184 SLC13A3 SLC25A38 MTX2 IL1RAPL1 GDPD5 UBE2E1 CUL1 CDC7 PLCXD2 C19orf12 MAT2B ZNF501 SRGAP1 COQ2 SLC71A2 ISL1 TWNK CNOT2 MATCAP2 MUTYH ACTRT3
CPE RBMS1 POLL ATG4C MZT2A PIGW SMC4 SF3B4 STPG2 KLF13 FMNL3 MIOS DISC1 ANKRD63 PLCXD3 TMEM74

Gene set: H3K4me3 LNCaP clone FGC hg19
